Organism: Homo sapiens
Source: Enrichr library Virus-Host PPI P-HIPSTer 2020
Set type: human proteins that interact, or are predicted to interact, with a virus or viral protein
Resource: http://phipster.org/

Genes (424):
A8MQB9, A8MYG8, ABTB1, ABTB2, ABTB3, ACAP1, ACAP2, ACAP3, ACBD6, AGAP1, AGAP2, AGAP3, AGAP4, AGAP5, AGAP7P, ANK1, ANK2, ANK3, ANKAR, ANKDD1A, ANKDD1B, ANKEF1, ANKFY1, ANKHD1, ANKIB1,
ANKK1, ANKLE1, ANKLE2, ANKMY1, ANKMY2, ANKRA2, ANKRD1, ANKRD10, ANKRD11, ANKRD12, ANKRD13A, ANKRD13B, ANKRD13C, ANKRD16, ANKRD17, ANKRD18A, ANKRD18B, ANKRD19P, ANKRD2, ANKRD20A1, ANKRD20A2P, ANKRD20A3P, ANKRD20A4P, ANKRD20A5P, ANKRD20A8P,
ANKRD22, ANKRD23, ANKRD24, ANKRD26, ANKRD26P1, ANKRD27, ANKRD28, ANKRD29, ANKRD30A, ANKRD30B, ANKRD30BL, ANKRD31, ANKRD33, ANKRD33B, ANKRD34A, ANKRD34B, ANKRD34C, ANKRD35, ANKRD36, ANKRD36B, ANKRD36C, ANKRD37, ANKRD39, ANKRD40, ANKRD42,
ANKRD44, ANKRD45, ANKRD46, ANKRD49, ANKRD50, ANKRD52, ANKRD53, ANKRD54, ANKRD55, ANKRD6, ANKRD60, ANKRD61, ANKRD62, ANKRD63, ANKRD65, ANKRD66, ANKRD7, ANKRD9, ANKS1A, ANKS1B, ANKS3, ANKS4B, ANKS6, ANKZF1, ARRB2,
ASAP1, ASAP3, ASB1, ASB10, ASB11, ASB12, ASB13, ASB14, ASB15, ASB16, ASB18, ASB2, ASB3, ASB4, ASB5, ASB6, ASB7, ASB8, ASB9, ASPG, ASZ1, ATM, ATRN, BAG3, BANK1,
BARD1, BCL3, BCOR, BCORL1, BRCA1, CAMTA1, CAMTA2, CASKIN1, CASKIN2, CASP14, CASP3, CASP4, CASP7, CASP8, CASP9, CCDC144A, CCIN, CD8A, CDK11A, CDK11B, CDK2, CDK4, CDK6, CDKL3, CDKN2A,
CDKN2B, CDKN2C, CDKN2D, CILK1, CLIP3, CLIP4, CLPB, CSNK1A1, CSNK2A1, CTNNB1, CTTNBP2, CUL3, DAPK1, DGKI, DGKZ, DIAPH1, DTX3, DZANK1, EGFR, EHMT1, EHMT2, ELAVL1, ENC1, ENO1, EP300,
ERBB2, ERBB3, ERBB4, ESPN, ESPNL, ESR1, EVL, EZR, FANK1, FASLG, FEM1A, FEM1B, FEM1C, FMNL1, FN1, GABBR1, GABPB1, GABPB2, GAN, GIT1, GIT2, GLS, GLS2, GPANK1, GRB2,
GRK1, GRK2, GSK3B, HACE1, HCFC1, HCFC2, HECTD1, HIPK4, HSPA4, HSPA5, HSPA8, IBTK, ILK, INVS, ITGA4, IVNS1ABP, KANK1, KANK2, KANK3, KANK4, KBTBD11, KBTBD12, KBTBD13, KBTBD2, KBTBD3,
KBTBD6, KBTBD7, KBTBD8, KEAP1, KIDINS220, KLHDC1, KLHDC10, KLHDC3, KLHDC8A, KLHDC8B, KLHL1, KLHL10, KLHL11, KLHL12, KLHL13, KLHL14, KLHL15, KLHL17, KLHL18, KLHL2, KLHL20, KLHL21, KLHL22, KLHL24, KLHL25,
KLHL26, KLHL27, KLHL29, KLHL3, KLHL31, KLHL32, KLHL33, KLHL35, KLHL36, KLHL38, KLHL4, KLHL40, KLHL41, KLHL42, KLHL5, KLHL6, KLHL7, KLHL8, KLHL9, KRIT1, LIMS2, LRRK1, LZTR1, MAPK1, MAPK14,
MAPK3, MAPK8, MAST1, MEGF8, MELK, MIB1, MIB2, MKLN1, MPHOSPH8, MSN, MTPN, MYO16, NFKB1, NFKB2, NFKBIA, NFKBIB, NFKBID, NFKBIE, NFKBIL1, NFKBIZ, NOTCH1, NOTCH2, NOTCH3, NOTCH4, NUDT12,
OSBPL1A, OSTF1, PAK1, PAK3, PDE4D, PFAS, PHKG2, PLA2G6, PLK1, PLK2, POTEA, POTEB, POTEB2, POTEC, POTED, POTEE, POTEF, POTEG, POTEH, POTEI, POTEJ, POTEM, PPP1R12A, PPP1R12B, PPP1R12C,
PPP1R13B, PPP1R13L, PPP1R16A, PPP1R16B, PPP1R27, PRICKLE1, PRICKLE2, PRKAA1, PRKACA, PRKACB, PRKCA, PRKCD, PRKCI, PRKCQ, PSMC1, PSMD10, PXN, Q5SRD3, Q5T2P9, RABEPK, RAD23B, RAI14, RB1, RBL1, RBL2,
RBPJ, REL, RELA, RFXANK, RIPK4, RNASEL, RPS3, SFN, SHANK1, SHANK3, SKP1, SLF1, SNCAIP, SOWAHA, SOWAHB, SOWAHC, SOWAHD, SRC, SRPK2, STAT1, STAT3, STK25, SUMO1, SUMO2, TANC1,
TANC2, TEX14, TNIK, TNKS, TNKS2, TNNI3K, TONSL, TP53, TRANK1, TRIM28, TRPA1, TRPC1, TRPC5, TRPC6, TRPC7, TRPV5, TRPV6, TUBA1A, TUBA1B, TUBA1C, TUBA3C, TUBA3E, TUBA4B, TUBA8, TUBB,
TUBB2A, TUBB2B, TUBB3, TUBB4A, TUBB4B, TUBB6, TUBB8, UACA, UBC, UBD, USH1G, VCAM1, VCPIP1, WASF1, WNK2, YLPM1, YWHAB, YWHAE, YWHAG, YWHAH, YWHAQ, YWHAZ, ZDHHC13, ZDHHC17

Set: Vaccinia virus hypothetical protein
